Organism: Homo sapiens
Source: Enrichr library BioPlex 2017
Set type: proteins that physically interact with the named protein or belong to its complex
Resource: http://bioplex.hms.harvard.edu/

Genes (10):
FHOD1, GOSR1, MYADM, PPP3CA, PPP3CB, PPP3CC, PPP3R1, STX10, STX6, STX7

Set: TMEM200A
